# acrofacial dysostosis Cincinnati type

Organism: Drosophila melanogaster
Source: Alliance of Genome Resources disease annotations
Evidence codes: IEA electronic annotation

An acrofacial dysostosis characterized by a spectrum of mandibulofacial dysostosis phenotypes, such as cleft palate, micrognathia, malar flattening, microcephaly and, in some cases, extrafacial skeletal defects. It is that has material basis in heterozygous mutation in the POLR1A gene on chromosome 2p11.

Associated genes (1):
- Polr1A (RNA polymerase I subunit A): implicated via orthology, IEA based on POLR1A (Hsa)

Identifier: DOID:0060353
Synonyms: AFDCIN; Cincinnati type of acrofacial dysostosis
Parent terms: is a autosomal dominant disease; is a acrofacial dysostosis; is a Mandibulofacial Dysostosis
